Organism: Mus musculus
Source: Enrichr library MGI Mammalian Phenotype Level 4 2024
Set type: genes associated with a phenotype
Resource: http://www.informatics.jax.org/

Genes (11):
Mitf Nt5e Gp5 Tyrp1 Gpx3 Asgr1 Pros1 Pdlim7 Rgs18 Gdf15 Akip1

Set: Decreased Bleeding Time MP:0005607
